Drugs and their targets in the Therapeutic Target Database (DSigDB)
Organism: Homo sapiens

CHEMBL186949: inhibitor of MCHR1
CHEMBL187295: inhibitor of MCHR1
CHEMBL364377: inhibitor of MCHR1
CHEMBL252145: inhibitor of MCHR1
CHEMBL364104: inhibitor of MCHR1
CHEMBL217626: inhibitor of MCHR1
CHEMBL184980: inhibitor of MCHR1
CHEMBL187165: inhibitor of MCHR1
CHEMBL185095: inhibitor of MCHR1
CHEMBL398687: inhibitor of MCHR1
CHEMBL424739: inhibitor of MCHR1
CHEMBL427153: inhibitor of MCHR1
CHEMBL385639: inhibitor of MCHR1
CHEMBL214684: inhibitor of MCHR1
CHEMBL184476: inhibitor of MCHR1
CHEMBL214678: inhibitor of MCHR1
CHEMBL187702: inhibitor of MCHR1
CHEMBL185096: inhibitor of MCHR1
CHEMBL424728: inhibitor of MCHR1
CHEMBL365254: inhibitor of MCHR1
CHEMBL362720: inhibitor of MCHR1
NGD-4715: antagonist of MCHR1; drug s of MCHR1
CHEMBL186818: inhibitor of MCHR1
CHEMBL216754: inhibitor of MCHR1
CHEMBL183159: inhibitor of MCHR1
CHEMBL399303: inhibitor of MCHR1
CHEMBL183932: inhibitor of MCHR1
CHEMBL363011: inhibitor of MCHR1
CHEMBL184001: inhibitor of MCHR1
CHEMBL185235: inhibitor of MCHR1
CHEMBL186481: inhibitor of MCHR1
CHEMBL184573: inhibitor of MCHR1
CHEMBL186659: inhibitor of MCHR1
CHEMBL217712: inhibitor of MCHR1
GNF-PF-1550: inhibitor of MCHR1
CHEMBL361288: inhibitor of MCHR1
CHEMBL216430: inhibitor of MCHR1
UNII-HX4T7JEV3D: antagonist of MCHR1; drug s of MCHR1
CHEMBL186770: inhibitor of MCHR1
2-Quinolinamine, 8-methoxy-: inhibitor of MCHR1, HTR1D
